Organism: Homo sapiens
Source: Enrichr library Elsevier Pathway Collection
Set type: genes taking part in a curated pathway
Resource: http://www.transgene.ru/disease-pathways/

Genes (40):
AKT1, AREG, ATF2, CCNA1, CCNA2, CCND1, CCNE1, CCNE2, CCNH, CDK4, CDK6, CDK7, CDKN1A, CDKN1B, CDKN1C, EGF, EGFR, FOS, GSK3B, ITPR1, JAK2, JUN, MAP2K1, MAPK1, MNAT1,
PDPK1, PLCG1, PTK2, RAF1, RASGRF1, RB1, RELA, SHC1, SP1, SRC, STAT1, TFDP1, TFDP2, TFDP3, TGFA

Set: G0/G1 Phase Transition
